ZNF22-AS1 (Homo sapiens): relations recorded in curated interaction databases

ZNF22-AS1 interacts with H1-2 (IntAct/BioGRID) [PMID 30021884]; H3-4 (IntAct/BioGRID) [PMID 30021884]; WLS (IntAct) [PMID 28734904, 31286866].